microRNA set: Adrenocortical Carcinoma
Species: Homo sapiens
Database: miEAA, MNDR precursor

microRNAs (12):
hsa-mir-1184-1, hsa-mir-124-2, hsa-mir-124-3, hsa-mir-151a, hsa-mir-1972-1, hsa-mir-203a, hsa-mir-371a, hsa-mir-451a, hsa-mir-486-1, hsa-mir-509-1, hsa-mir-663a, hsa-mir-664a
